Organism: Mus musculus
Source: Gene Ontology annotations
Aspect: biological process
Evidence codes: IGI genetic interaction; IMP mutant phenotype

Genes annotated directly (3):
- Dixdc1 (DIX domain containing 1): involved in, IMP PMID:20624590
- Pou3f2 (POU domain, class 3, transcription factor 2): acts upstream of or within, IGI with Pou3f3 (occurs in cerebral cortex ventricular layer) PMID:12130536
- Pou3f3 (POU domain, class 3, transcription factor 3): acts upstream of or within, IGI with Pou3f2 (occurs in cerebral cortex ventricular layer) PMID:12130536

Further genes annotated to more specific terms (3):
Dct, Fgfr1, Fgfr2

GO term: forebrain ventricular zone progenitor cell division
The mitotic division of a basal progenitor giving rise to two neurons.
Identifier: GO:0021869
Parent terms: is a cell division; part of cell proliferation in forebrain
Child terms with annotated genes: ventricular zone neuroblast division (3)
